# X-linked intellectual disability, Najm type

Organism: Homo sapiens
Source: Orphanet rare diseases and associated genes

Najm type X-linked intellectual deficit is a rare cerebellar dysgenesis syndrome characterized by variable clinical manifestations ranging from mild intellectual deficit with or without congenital nystagmus, to severe cognitive impairment associated with cerebellar and pontine hypoplasia/atrophy and abnormalities of cortical development.

Associated genes (1):
- CASK (calcium/calmodulin dependent serine protein kinase): disease-causing germline mutation(s), PMID:19165920

Identifier: ORPHA:163937
Parent terms: is a Pontocerebellar hypoplasia and related disorders; is a Multiple congenital anomalies/dysmorphic syndrome-intellectual disability; is a Genetic multiple congenital anomalies/dysmorphic syndrome-intellectual disability; is a Syndromic genetic cataract; is a Syndrome with a cerebellar malformation as a major feature; is a Syndromic cataract
